Organism: Homo sapiens
Source: ChEA3 tissue library, breast
Content: genes co-expressed with the factor in samples of this tissue

Co-expressed genes (300):
MYBBP1A, AURKAIP1, GJD3, LMAN2, PEX16, MUL1, LRRC14, RP11-468E2.6, THAP7, SMARCD1, RP11-31H15.2, EEF1DP8, UBQLN4P1, ASCL5, GEMIN2P1, TRMT112P7, DUX4L12, RPS12P27, POU5F1P2, VGLL2, TBC1D3P6, RP11-64C12.9, DNAJC19P2, RP11-85L21.5, RP11-357G3.1,
IPPKP1, OR9G9, RP11-453D16.1, RFKP1, AHCYP4, CSTP1, SRIP1, COX11P1, RP11-359P18.8, RP11-368M16.5, RP11-261B23.1, UBA52P5, SLC47A1P1, ZFYVE9P2, OR6C3, AC092568.1, AP000350.7, H2ACP1, RP11-260A9.1, RP11-314A15.2, CRIPTOP7, BUB1B-PAK6, GS1-388B5.5, PIK3R5, ABT1P1,
OR2W5, SPATA3, OR13C6P, CDRT15P1, OR1L8, RP11-34H11.3, CEACAMP3, GGN, SNX18P27, RP11-5P18.11, RP5-1025A1.2, PAWRP1, CHCHD2P8, AZIN2, HAND1, CDK2AP2P2, OR7G1, AP000457.2, OR1M4P, CCKAR, NPFF, RP11-332G1.1, IGHVII-30-1, KRTAP23-1, IGLV3-30,
MARK2P14, CTD-2509G16.1, OR10G3, RP11-59K5.1, KLHL18, TREHP1, H2AZP1, OGFOD2, MTND1P26, MTCO2P24, DND1P1, SAPCD2P2, TMEM247, FMO8P, TRBVB, RP11-793H13.10, SALL4P5, EEF1GP7, OR5M12P, RP11-876N24.1, TNP1, RP4-657M3.2, RP5-879K22.1, IGHVII-31-1, RP11-467D10.2,
ITGB7, PCDHA2, GS1-388B5.4, IGLCOR22-2, OR2S1P, Z84721.4, SPMIP10, TNIP2, RP11-326L9.2, PRLHR, MTCO1P51, RP11-123G9.1, SPHKAP, PDX1, RP11-73M18.11, RP11-438F14.10, RP11-340I6.4, RSPO3, OR2G6, RP11-218C23.1, ENTR1P2, OR2G2, RP11-812E19.5, WI2-2334D6.1, RPS2P28,
RP11-379K17.2, AC006499.3, REG3A, IFNWP2, KLK1, HCRTR1, HTR6, RP1-31B8.1, RP11-467H10.1, NIPA2P5, RP11-613F7.1, RP11-677O4.4, RP11-670N15.2, MBLAC1, MAF, RPL7P43, MYH7, RP11-74M13.6, ANKRD54P1, RP11-259G18.1, LL0XNC01-116E7.1, ITLN2, CAPNS1P1, CCR9, AC018641.7,
ATP6V1G1P3, TUBA3GP, OR2W4P, CH17-248H7.3, CROCCP1, CTF1, KLHL22, PRDM12, GLULP6, CIMAP2, FRMD1, SLC45A1, YJU2, SLC22A2, ANHX, SLC6A21P, PCDHA12, NAGPA, SCMH1, OR8J3, DUX4, AC104389.32, ELFN1, RPL7AP65, SLC35G4,
ZDHHC19, RP11-764I5.1, BCRP4, LPAR2, RP11-96J15.1, RP5-1119A7.11, DAZAP2P1, RHBDL3, GUCY2F, HIRAP1, NIFKP9, RP11-3M1.3, NTMT1, SPATA31D2P, CTBP2P6, RBM17P2, RP3-407E4.4, MAST4, VDAC2P3, CAP1P2, PCDHA8, CHRNA6, A4GALT, RP11-368M16.9, AC004069.1,
LCE1E, JMJD7, SAPCD2P4, CHCHD2P4, SGCZ, BTG1P1, CCL3P1, HMGN2P35, CTDNEP1, SLC35E1P1, RP1-172N19.4, POM121L14P, C5orf52, RPL35AP19, IQCF5, AC005014.5, NUP210P2, RP1-28C20.1, MTND4P1, RP11-22N12.2, RP1-137F1.3, NMRK2, FAM171A2, RP5-1121H13.1, CDK2AP2,
RP11-958J22.2, OR4G1P, RP13-608F4.5, RP11-85D18.1, KCNIP3, TCEA1P3, NPM1P2, CENPUP1, GMEB2, ZNF513, PHETA1, DRC2, FAM90A20, RP11-93I21.2, LLGL1, IFT70A, LL0XNC01-221F2.2, TOB2, DDRGK1, RP11-385N17.3, RP5-837I24.1, THRAP3P1, TMEM202, RP11-536C10.12, MTCO2P33,
TRIM15, PRLH, STX1B, RP11-471N19.1, HPS6, RP11-100G15.7, WDR18, H2BC14, GPR79P, S1PR5, CD320, SNRPCP11, SNRPA, TP73, CTD-2550O8.5, SMAD7, IGLV3-32, RP3-323B6.1, RP11-123N4.4, CCT5P2, ALX3, CH507-236L23.2, CH507-338C24.2, AP001258.5, R3HCC1,
LA16C-60G3.7, NSMF, KATNBL1P1, FAM182B, AC027612.4, STK25, ZSWIM8, RAC3, IGHV3-30-2, OR5C1, PTH, LL0YNC03-29C1.1, CES1P2, KMT5C, CTD-2192J16.20, DUSP2, GPS2P2, CARD9, RP11-707O23.5, AMMECR1L, ZNF787, ANKRD30BP3, FLAD1, TMEM201, RP11-12A20.7

Transcription factor: THAP4 (THAP domain containing 4)
